Phenotype: Suprabasal cleavage
Species: Homo sapiens
Database: Human Phenotype Ontology gene annotations
Description: Cleavage within the suprabasal cell layer of the epidermis, which lies directly above the basal layer and is composed of five to ten layers of cells.
Identifier: HP:0034194
Synonyms: Blistering with suprabasal clefting
Parent terms: is a Intra-epidermal blistering

Genes with this phenotype in their diseases (1):
- KRT14 (keratin 14): epidermolysis bullosa simplex 1B, generalized intermediate (OMIM:131900, 1/1)
